Set: PMC9585487-NIHMS1838959-supplement-4.xlsx-Downregulated-Table S3 FOXC1 Regulated Genes FOXC1
Species: Homo sapiens
Database: Enrichr library Rummagene transcription factors
Study: PMC9585487
Set type: gene sets mined from supplementary tables of open-access papers
Resource: https://rummagene.com/

Genes (445):
HEATR5A, PDGFRB, CADM3, TUBB2B, SOCS3, RNF144A, ZNF728, FBXO32, APCDD1, JAKMIP2, SORT1, TXNIP, ACSS2, SCD, PLXNC1, LMBRD1, PHLDB2, HMGA2, MTUS1, NEU1, DHCR7, PLCL1, DIAPH2, RAP1B, PNRC1,
HMCN1, COL14A1, COLEC12, TENM2, PCDHGC3, SV2A, TPT1, POPDC3, ZNF521, ERG28, ARL6IP5, GOLM2, HOXB9, TCF12, BAZ2B, NEDD9, SLC4A4, ARRDC3, LITAF, OLFML2A, PROS1, MPZL1, GCOM1, SLC35E2B, CIC,
SEMA3A, PCDHA10, HERC3, CLIP3, PLEKHG2, TGFB2, BHLHE40, PLXDC2, PI15, SEMA3C, PBX1, MNDA, ZNF490, PGM2L1, FAXDC2, KRAS, STK38, CDK19, ALDH1A2, ZNF423, PRH2, CRISPLD1, IDH1, ARHGAP28, WBP1L,
GAP43, PRRX1, RTN1, SLC44A1, KIF3B, COL1A2, SNAI2, TP53INP2, PCDH18, PCYT2, UBE2H, PCSK1, PRH1, RERE, HDAC9, ZNF718, IL1R1, SLC26A2, VCAN, SOX4, ZCCHC14, DCHS1, TNFRSF19, MEIS3, MVD,
MMP2, CASTOR2, BST2, PYHIN1, FGD6, MYH10, SH3PXD2B, MLLT3, RANBP2, OSBPL10, KIRREL1, HSD17B12, GPC4, PJA2, AUTS2, GPCPD1, ARID5B, YPEL2, CHP1, PTPN13, FAM168A, SAMD11, HAS2, ZNF732, MYZAP,
B4GALT5, SFRP4, THBS2, AARS1, RGL1, LBR, IL17RD, EPHA7, ST8SIA4, VANGL2, HS2ST1, HMGCS1, IGFN1, USP32, EBF1, A2M, WFDC2, PPFIBP2, SLC25A23, GAS1, STRA6, ZNF595, ZNF536, ABLIM1, GLI3,
LIFR, BMF, EPHA3, SLC2A12, TMEM181, H6PD, DKK2, CTHRC1, TBC1D5, LHFPL2, AHR, SC5D, GPR85, CLIC4, LIPG, FDPS, WARS1, MFAP4, MYO5B, TWIST1, QPRT, ADAMTS1, PHGDH, DDR2, FADS1,
IL6ST, GPC6, NIPBL, CCN2, TGFB1, SLC35E2A, TPT1P8, SREBF2, CYTH3, CDH6, SNX9, ACACA, ELOVL5, ATP9A, ZNF90, UNC5B, UBE4B, PKIG, NRP2, SULF1, PRB1, WLS, NBL1, TSC22D3, MAP2,
PEG10, CLCN6, ZNF117, DEPTOR, TMEM64, RAP1BL, LTBP4, NNMT, AKAP12, SREBF1, NRCAM, MAFB, RCAN2, SLFN5, CASTOR3P, PLEKHF1, CCKAR, TLL1, HIVEP2, POPDC1, CLIP2, HIPK1, EYA4, SLC1A3, PGD,
COL2A1, HIP1, LIPA, PHACTR3, PCDH7, ILDR2, JUNB, DHCR24, SLIT2, TRIM2, DHRS3, TAB2, RCN1, VAT1, PCP4, CFI, LDLR, ACSL3, KDM5B, KIF1A, SERPING1, FLRT2, RARB, PDE3A, TRAPPC11,
TRIB2, ZFAND5, ZNF716, SLC7A8, MET, ABCA1, SQLE, BTBD3, KIF26B, FBLN1, TMOD1, RDH10, CXCL12, DCLK1, MMP11, STAT2, PCDHGA2, ZNF708, MEIS3P2, TRIL, HDAC5, SKIL, LGR4, DAB1, TGFBI,
CALD1, MSMO1, PAX7, GASK1B, PRKD1, FOXP1, MEGF9, SKAP2, CLDN11, RHOBTB3, EPB41, MXRA8, ID3, TRIM38, LPIN1, PPP2R2B, HES6, FABP3, DPYSL3, SHROOM3, BMP6, SLCO4C1, PDP1, CCNI, PLEKHG1,
RBP1, VASN, TMEM97, LOX, KLHL24, MAP4K4, MGP, TMEM106B, MARCKS, ENC1, TSHZ2, LAMB1, MRC2, IGSF3, ZFP36L1, PALLD, SDC4, MYLIP, SLC38A1, TGM2, AFF2, GUCY1A2, FLRT3, PRICKLE1, PNPLA3,
ZNF503, ACAT2, DPYD, PRB2, SYTL2, NPTX2, HGSNAT, ERCC5, ADAM10, PIK3C2A, USP6, PCDH19, HR, FOXC1, TXNDC16, TIMP2, PCDHGB4, SULT1A4, ATF2, PTPRA, CNTNAP2, SULT1A1, LAMP5, PRUNE2, RAB11FIP4,
CNN3, FADS2, SULT1A3, HMGCR, TAPBP, KLF13, TP53INP1, ROR1, NUPR1, SOBP, KANK4, FLVCR1, CHI3L1, BICC1, ADAMTS10, EMP2, SNCAIP, MFAP2, ANKIB1, ACLY, PTPRG, ATP11B, MAP1B, LEPR, IL21R,
FGFR2, STARD4, ELFN1, ASNS, MEIS3P1, MALT1, PARM1, SCNN1A, KMT2E, ERBIN, FILIP1L, PCDHGB1, PDE5A, CNR1, EML4, ATXN1, CYP51A1, SEL1L3, INSIG1, ARHGAP5, OLFML2B, PCDHA11, HECA, TMEM135, VASH2,
COL5A1, MICOS10-NBL1, SCN9A, NUCKS1, LTBP2, LSS, HBP1, SCARB2, ROBO1, MMP14, FDFT1, NRIP1, EPHB4, IGFBP3, OSMR, SESN3, BACH2, SULT1A2, COL3A1, RBL2, FRAS1, POLR2M, SULF2, FZD1, ZNF726,
FASN, SLC25A36, TUBA1A, WIF1, PRB3, DGKK, CALHM5, SIPA1L2, PTGIS, ENPP1, GJB2, PRB4, CEMIP2, TFPI, NREP, GLUL, DPYSL2, SOCS2, TBL1XR1, FAM20C
